generalized myoclonic seizures
Homo sapiens, Harmonizome dataset HPO Gene-Disease Associations

Seizures with sudden, brief (< 100 msec) involuntary single or multiple contraction(s) of muscles(s) or muscle groups of variable topography (axial, proximal limb, distal). (Human Phenotype Ontology, HP_0002123)

Link: http://compbio.charite.de/hpoweb/showterm?id=HP:0002123
Set type: phenotype
Association: gene-phenotype associations by mapping disease genes to disease phenotypes
Measurement: association by data aggregation

Genes (27):
- SCN1A (sodium voltage-gated channel alpha subunit 1)
- NDE1 (nudE neurodevelopment protein 1)
- AFG3L2 (AFG3 like matrix AAA peptidase subunit 2)
- PRICKLE2 (prickle planar cell polarity protein 2)
- NHLRC1 (NHL repeat containing E3 ubiquitin protein ligase 1)
- PCDH19 (protocadherin 19)
- BUB1B (BUB1 mitotic checkpoint serine/threonine kinase B)
- STXBP1 (syntaxin binding protein 1)
- TBC1D24 (TBC1 domain family member 24)
- EPM2A (EPM2A glucan phosphatase, laforin)
- SLC25A15 (solute carrier family 25 member 15)
- ALDH5A1 (aldehyde dehydrogenase 5 family member A1)
- GRN (granulin precursor)
- GBA1 (glucosylceramidase beta 1)
- PRICKLE1 (prickle planar cell polarity protein 1)
- GLB1 (galactosidase beta 1)
- MFSD8 (major facilitator superfamily domain containing 8)
- PIGA (phosphatidylinositol glycan anchor biosynthesis class A)
- CHD2 (chromodomain helicase DNA binding protein 2)
- ASAH1 (N-acylsphingosine amidohydrolase 1)
- KCTD7 (potassium channel tetramerization domain containing 7)
- ELOVL4 (ELOVL fatty acid elongase 4)
- IER3IP1 (immediate early response 3 interacting protein 1)
- ARX (aristaless related homeobox)
- CDKL5 (cyclin dependent kinase like 5)
- ALDH7A1 (aldehyde dehydrogenase 7 family member A1)
- SLC25A22 (solute carrier family 25 member 22)
